Organism: Sus scrofa
Source: Gene Ontology annotations
Aspect: molecular function
Evidence codes: IBA biological aspect of ancestor; IEA electronic annotation

Genes annotated directly (2):
- APOBR (apolipoprotein B receptor): enables, IBA
- VLDLR: enables, IEA

GO term: very-low-density lipoprotein particle receptor activity
Combining with a very-low-density lipoprotein particle and delivering the very-low-density lipoprotein into the cell via endocytosis.
Identifier: GO:0030229
Synonyms: very-low-density lipoprotein receptor activity; VLDL receptor
Parent terms: is a lipoprotein particle receptor activity
